Organism: Pseudomonas aeruginosa PAO1
Source: Gene Ontology annotations
Aspect: molecular function
Evidence codes: IBA biological aspect of ancestor; IEA electronic annotation

Genes annotated directly (1):
- PA4949 (hypothetical protein): enables, IEA; IBA

GO term: ADP-dependent NAD(P)H-hydrate dehydratase activity
Catalysis of the reaction: (6S)-6beta-hydroxy-1,4,5,6-tetrahydronicotinamide adenine dinucleotide + ADP = AMP + H+ + NAD(P)H + phosphate.
Identifier: GO:0052855
Synonyms: ADP-dependent H(4)NAD(P)OH dehydratase activity; ADP-dependent H4NAD(P)OH dehydratase activity
Parent terms: is a hydro-lyase activity
